Organism: Nakaseomyces glabratus CBS 138
Source: Gene Ontology annotations
Aspect: cellular component
Evidence codes: IEA electronic annotation

Genes annotated directly (2):
- CAGL0H00242g: part of, IEA
- CAGL0D03938g: part of, IEA

GO term: COPII vesicle coat
One of two multimeric complexes that forms a membrane vesicle coat. COPII is best characterized in S. cerevisiae, where the subunits are called Sar1p, Sec13p, Sec31p, Sec23p, and Sec24p. Vesicles with COPII coats are found associated with endoplasmic reticulum (ER) membranes at steady state.
Identifier: GO:0030127
Parent terms: is a vesicle coat; part of ER to Golgi transport vesicle membrane
